# cytotoxic T cell pyroptotic cell death

Organism: Mus musculus
Source: Gene Ontology annotations
Aspect: biological process
Evidence codes: IEA electronic annotation; ISO sequence orthology; ISS sequence or structural similarity

A pyroptotic cell death process that occurs in a cytotoxic T cell.

Genes annotated directly (1):
- Gzma (granzyme A): acts upstream of or within, ISO | involved in, ISS; IEA; ISO

Identifier: GO:1902483
Parent terms: is a pyroptotic cell death
